Organism: Homo sapiens
Source: miEAA, miRTarBase mature

microRNAs (33):
- hsa-miR-105-5p
- hsa-miR-1249-5p
- hsa-miR-1265
- hsa-miR-147a
- hsa-miR-1972
- hsa-miR-224-3p
- hsa-miR-2276-5p
- hsa-miR-3127-5p
- hsa-miR-3153
- hsa-miR-3688-5p
- hsa-miR-371a-5p
- hsa-miR-371b-5p
- hsa-miR-372-5p
- hsa-miR-373-5p
- hsa-miR-3911
- hsa-miR-3918
- hsa-miR-4469
- hsa-miR-4764-5p
- hsa-miR-4779
- hsa-miR-522-3p
- hsa-miR-5584-5p
- hsa-miR-593-5p
- hsa-miR-616-5p
- hsa-miR-642a-5p
- hsa-miR-644a
- hsa-miR-665
- hsa-miR-6733-5p
- hsa-miR-6739-5p
- hsa-miR-6797-5p
- hsa-miR-6887-3p
- hsa-miR-6892-3p
- hsa-miR-7853-5p
- hsa-miR-891a-3p

microRNA set: KLHL25
